GO term: plus-end-directed microtubule motor activity
Species: Bos taurus
Database: Gene Ontology annotations
Description: A motor activity that generates movement along a microtubule toward the plus end, driven by ATP hydrolysis.
Identifier: GO:0008574
Synonyms: ATP-dependent microtubule motor activity, plus-end-directed; ATP-dependent plus-end-directed microtubule motor activity; microtubule motor activity, plus-end-directed; plus-end-directed ATP-dependent microtubule motor activity
Parent terms: is a microtubule motor activity
Aspect: molecular function
Evidence codes: IBA biological aspect of ancestor; IEA electronic annotation

Genes annotated directly: enables, IEA (6):
KIF14 KIF18A KIF1A KIF1B KIF21A KIF20B

Genes annotated directly: enables, IBA (7):
- KIF11 (kinesin family member 11)
- KIF16B (kinesin family member 16B)
- KIF18B (kinesin family member 18B)
- KIF1C (kinesin family member 1C)
- KIF3B (kinesin family member 3B)
- KIF3C (kinesin family member 3C)
- KIF5A (kinesin family member 5A)
